Structure: RIFR
Species: Caenorhabditis elegans
Database: Alliance of Genome Resources curated wild-type expression
Description: Ring interneuron
Identifier: WBbt:0003934
Parent terms: is a retrovesicular ganglion neuron; is a RIF

Genes expressed here (46):
- C15C8.4 (Alpha-2-macroglobulin RAP C-terminal domain-containing protein): (Nematoda Life Stage, in situ reporter) PMID:33378642
- ceh-100 (Homeobox domain-containing protein): (L4 larva Ce, expression assay) PMID:32814896
- ceh-16 (Homeobox protein engrailed-like ceh-16): (L4 larva Ce, in situ reporter) PMID:32814896
- ceh-18 (Homeobox protein ceh-18;POU domain protein): (L4 larva Ce, in situ reporter) PMID:32814896
- ceh-20 (Homeobox protein ceh-20): (L4 larva Ce, expression assay) PMID:32814896
- ceh-21 (Homeobox protein ceh-21): (L4 larva Ce, in situ reporter) PMID:32814896
- ceh-30 (Homeobox protein ceh-30): (L4 larva Ce, in situ reporter) PMID:32814896
- ceh-38 (Homeobox protein ceh-38;One cut domain family member): (L4 larva Ce, in situ reporter) PMID:32814896
- ceh-39 (Homeobox protein ceh-39): (L4 larva Ce, in situ reporter) PMID:32814896
- ceh-41 (Homeobox domain-containing protein): (L4 larva Ce, in situ reporter) PMID:32814896
- ceh-44 (Homeobox protein cut-like ceh-44): (L4 larva Ce, expression assay) PMID:32814896
- ceh-48 (One cut domain family member): (L4 larva Ce, in situ reporter) PMID:32814896
- ceh-58 (Homeobox domain-containing protein): (L4 larva Ce, expression assay) PMID:32814896
- ceh-74 (Homeobox domain-containing protein): (L4 larva Ce, in situ reporter) PMID:32814896
- ceh-82 (Homeobox domain-containing protein): (L4 larva Ce, in situ reporter) PMID:32814896
- ceh-88 (Homeobox domain-containing protein): (L4 larva Ce, in situ reporter) PMID:32814896
- ceh-89 (Homeodomain-only protein): (L4 larva Ce, expression assay) PMID:32814896
- cho-1 (High-affinity choline transporter 1): (Nematoda Life Stage, in situ reporter) PMID:26705699; (Nematoda Life Stage, in situ reporter) PMID:33378642
- dop-5 (G-protein coupled receptors family 1 profile domain-containing protein): (Nematoda Life Stage, in situ reporter) PMID:27984591
- exc-7 (RRM domain-containing protein): (newly molted young adult hermaphrodite Ce, expression assay) PMID:32550450
- gakh-1 (Protein kinase domain-containing protein): (Nematoda Life Stage, in situ reporter) PMID:29301909
- glr-4 (GLutamate Receptor family (AMPA)): (Nematoda Life Stage, in situ reporter) PMID:11222641
- glr-5 (GLutamate Receptor family (AMPA)): (Nematoda Life Stage, in situ reporter) PMID:11222641
- lin-11 (Protein lin-11): (Nematoda Life Stage, in situ reporter) PMID:28215941; (Nematoda Life Stage, in situ reporter) PMID:33378642; 2 more
- lin-29 (C2H2-type domain-containing protein;Zinc finger transcription factor lin-29): (L4 larva Ce, expression assay) PMID:30599092; (adult Ce, expression assay) PMID:30599092
- magi-1 (Guanylate kinase;Membrane-associated guanylate kinase, WW and PDZ domain-containing protein 2;PDZ domain-containing protein): (Nematoda Life Stage, in situ reporter) PMID:19551147
- odr-2 (Homolog of Odr-2 (Two);Protein quiver;Protein sleepless): (Nematoda Life Stage, in situ reporter) PMID:33378642; (Nematoda Life Stage, in situ reporter) PMID:11139503
- oig-1 (Immunoglobulin domain-containing protein oig-1): (Nematoda Life Stage, in situ reporter) PMID:33378642
- pbo-5 (Proton-gated ion channel subunit pbo-5): (Nematoda Life Stage, in situ reporter) PMID:18191228
- pdfr-1 (Calcitonin receptor-like protein 1): (Nematoda Life Stage, in situ reporter) PMID:23143519
- plc-1 (1-phosphatidylinositol 4,5-bisphosphate phosphodiesterase epsilon-1;Phosphoinositide phospholipase C): (Nematoda Life Stage, in situ reporter) PMID:23887678
- rig-6 (Contactin rig-6): (Nematoda Life Stage, in situ reporter) PMID:19341471
- riok-1 (Serine/threonine-protein kinase RIO1): (Nematoda Life Stage, in situ reporter) PMID:24929033
- sra-11 (Serpentine receptor class alpha-11): (Nematoda Life Stage, in situ reporter) PMID:15177025; (Nematoda Life Stage, in situ reporter) PMID:29293491
- srab-3 (Serpentine Receptor, class AB (class A-like)): (Nematoda Life Stage, in situ reporter) PMID:29293491
- syg-1 (Ig-like domain-containing protein;Synaptogenesis protein syg-1): (Nematoda Life Stage, in situ reporter) PMID:19341471
- top-1 (DNA topoisomerase 1): (Nematoda Life Stage, in situ reporter) PMID:22452997
- unc-17 (Vesicular acetylcholine transporter unc-17): (Nematoda Life Stage, in situ reporter) PMID:26705699
- unc-47 (Vesicular GABA transporter): (Nematoda Life Stage, in situ reporter) PMID:27740909
- unc-6 (Netrin unc-6): (Nematoda Life Stage, RNA in situ) PMID:29429615
- unc-62 (Homeobox protein unc-62): (L4 larva Ce, in situ reporter) PMID:32814896
- unc-7 (Innexin;Innexin unc-7): (Nematoda Life Stage, in situ reporter) PMID:19621339
- unc-8 (Degenerin unc-8): (Nematoda Life Stage, in situ reporter) PMID:33378642
- unc-9 (Innexin;Innexin unc-9): (Nematoda Life Stage, in situ reporter) PMID:19621339
- vab-3 (Paired box protein 6 homolog): (L4 larva Ce, in situ reporter) PMID:32814896
- zag-1 (Zinc finger E-box-binding homeobox protein zag-1): (Nematoda Life Stage, in situ reporter) PMID:30291162; (L4 larva Ce, in situ reporter) PMID:32814896
